Transcription factor: ZNF311 (zinc finger protein 311)
Species: Homo sapiens
Database: ChEA3 tissue library, breast
Content: genes co-expressed with the factor in samples of this tissue

Co-expressed genes (300):
ZSCAN9 RBM45 COMMD10 ORC5 MSL3B GSKIP THOC7 RPE RAB10 MNAT1 CEP15 PDCL3 LYSET NIF3L1 SETD3 RAB5A ZBED8 MMADHC ARMCX5 ZDHHC6 BUB3 STAMBP TAF11 ZNF410 GNPNAT1
TMX1 TSG101 NRAS NOL11 BZW1 FTSJ3 TXNDC9 ZSCAN32 HAUS4 MAP10 BCAS2 LDAH ATF1 NEDD1 ENOPH1 PI4K2B RAD17 JPT2 BTBD10 DHX40P1 OARD1 HTR2C ASNSD1 EAPP ARPP19
PLEKHF2 COX7A2L XRCC4 SELENOI GTF2H1 PIGC DCLRE1B MDP1 PCMT1 MAIP1 SLC35A1 SLC25A38 PHOSPHO2 TMEM128 GON7 PRMT6 EIF2S1 SMN2 CENPQ FASTKD3 TRAPPC6B PRIM1 BRMS1L PRELID3B SRBD1
MYL12B RDH14 C1GALT1C1L RP11-554D14.2 LRR1 VRK1 CENPU PSMC2 AP4E1 PSMA1 LEO1 CSTF2 BTF3L4P2 RP11-554D14.4 EEF1B2 ZNF30 MICU2 ARFIP1 AAGAB HMGN1 TASP1 FTCDNL1 CPSF3 TAF1B PSMD12
UTP18 PSMD14 MINDY3 GPHRB ERI2 RNF6 SF3B6 SCOC XRCC5 RPAP3 COPS4 ABRAXAS2 AP1AR ALKBH1 CSDE1 VBP1 RPS3A ANKRD18EP ALG10 C2orf76 TADA1 MOAP1 MIS12 MCMBP DHX40
NUDCD1 SPOPL INTS14 VTI1B CNOT11 RPL9P8 BOD1 DPY30 USP39 SIKE1 ZFP62 POLE2 POC5 SUPT4H1 RPL26L1 TRUB1 KAT14 RP11-73M18.2 MAD2L1BP BTF3 SOCS4 CCT7 PDCD2 GOLGA5 DUXAP8
PSMD6 IMMT CHD1L MDH1 LARP4 TRIQK KLHL12 TAF7 UNG SNX6 CDYL2 PRDX3 CCT4 GTF2H2C_2 PEX7 CALM2 TMEM60 TIMCC GMPR2 CAPZA1 SKIC8 ZNF322 PSMA4 ZNF572 GLO1
DNAAF2 COG3 OXSM NEDD8 DHX15 PPIL1 GPN1 TRIM37 ARPC3 C8orf48 RNF34 ZNF887P UBR7 RAB9B MRPL19 HEATR6 PRMT5 AP1S1 COPB1 GZF1 SLC25A15 CDK7 ZNF443 PSMC5 MAPK6
CENPN NHP2 GHITM RP11-423H2.1 BNIP1 TRIAP1 SKA2 USP32 PPM1G TDG SMIM15 PSMG2 ERMARD SFXN1 STK26 DHX32 PDIK1L MRPL35 EXOC6 H2AZ1 TMOD3 RPS18 RINT1 DLD ZNF138
GPD1L TUBD1 MKKS MTNAP1 TTC27 R3HCC1L ARMCX6 GPD2 GRSF1 ATP5F1C LRRC1 METTL18 AP5M1 HMGN4 PLK4 TOP2B SMG8 NPM1 PSMA6 SEC23B PFDN4 DNAJC9 RPS6KB1 EMC2 CCDC47
ZDHHC4 RTF2 BRIP1 UBE2E1 HNRNPH2 SRSF1 GNA13 SCFD1 ECHS1 ACP1 NME2 ERH SUMO1 TCFL5 RMDN1 TRMT5 MTIF2 LYSMD3 TBK1 NUP54 OSTC PSMD10 XPO1 NARS2 PSMB1
PRKAR1A RARS2 CHAC2 SUMO3 PSMC6 TLK2 ELMOD2 PMS2P1 YWHAZ MED7 ATRAID UBE2T ISOC1 IDE SPR AMZ2 E2F6 MRPS10 RAB28 RPRD1A COQ2 SFXN4 PRDM4 POLR3C VAMP7
